# MNS1

Organism: Homo sapiens
Source: miEAA, miRTarBase mature

microRNAs (3):
hsa-miR-192-5p, hsa-miR-215-5p, hsa-miR-375-3p
